microRNA set: regulation of insulin secretion involved in cellular response to glucose stimulus
Species: Mus musculus
Database: miEAA, miRPathDB GO Biological process mature

microRNAs (5):
mmu-miR-151-3p mmu-miR-378b mmu-miR-463-3p mmu-miR-206-3p mmu-miR-1a-3p
